TRIM28_U2OS_hg19_1 (part 2 of 3)
Homo sapiens, Harmonizome dataset ENCODE Transcription Factor Binding Site Profiles

Set type: transcription factor binding site profile
Association: gene-transcription factor binding site profile associations by binding of transcription factor near transcription start site of gene in cell line
Measurement: transcription factor DNA-binding by ChIP-seq

Genes, continued:
HECTD1, HECTD3, HELB, HELLS, HELQ, HELZ, HELZ2, HEMK1, HEPHL1, HERC5, HERPUD2, HES4, HES7, HEXA, HEXA-AS1, HEXD, HEXIM1, HEXIM2, HEY2, HEYL, HFM1, HGSNAT, HHAT, HHIPL2, HIBADH,
HIBCH, HIF1A-AS2, HIF1AN, HIGD2A, HIGD2B, HIKESHI, HILPDA, HINFP, HINT1, HINT2, HINT3, HIP1R, HIPK1, HIPK3, HIRA, HIRIP3, HIVEP1, HIVEP3, HJURP, HK2, HLA-DQA1, HLA-E, HLTF, HM13, HMBOX1,
HMBS, HMCN1, HMG20A, HMGA2, HMGB1, HMGB2, HMGCL, HMGCR, HMGCS2, HMGN2, HMGN3, HMGN4, HMGXB3, HMGXB4, HMOX1, HMOX2, HNMT, HNRNPA0, HNRNPA1, HNRNPA1L2, HNRNPA1P10, HNRNPA2B1, HNRNPA3, HNRNPAB, HNRNPD,
HNRNPDL, HNRNPF, HNRNPH3, HNRNPK, HNRNPL, HNRNPLL, HNRNPR, HNRNPU, HNRNPUL1, HNRNPUL2, HNRNPUL2-BSCL2, HOMER1, HOMEZ, HOXA11, HOXA11-AS, HOXB13, HOXB3, HOXB5, HOXD1, HOXD11, HOXD8, HP1BP3, HPD, HPF1, HPGD,
HPS3, HPS4, HPS5, HPS6, HRAS, HRCT1, HRH4, HROB, HS2ST1, HS3ST3A1, HS3ST3B1, HSBP1L1, HSCB, HSD11B1L, HSD17B11, HSD17B12, HSD17B4, HSDL2, HSF2BP, HSP90AB1, HSPA13, HSPA14, HSPA2, HSPA4, HSPA4L,
HSPA5, HSPA6, HSPA9, HSPB6, HSPBAP1, HSPBP1, HSPD1, HSPE1, HSPE1-MOB4, HSPH1, HTATIP2, HTR2B, HTR3A, HTR3B, HTR5A, HUS1, HYAL2, HYAL3, HYCC2, HYKK, HYMAI, IARS1, IBA57, IBTK, ICA1L,
ICAM4, ICE1, ID1, ID2, ID3, IDE, IDH1, IDH3B, IER2, IER3IP1, IER5, IFFO1, IFI16, IFI27L1, IFI30, IFI35, IFI44L, IFI6, IFIH1, IFIT1, IFIT2, IFIT3, IFNAR1, IFNGR1, IFNGR2,
IFRD1, IFT122, IFT140, IFT172, IFT20, IFT38, IFT46, IFT56, IFT57, IFT70A, IFT70B, IFT74, IFT80, IFT88, IFTAP, IGBP1, IGDCC4, IGF2BP1, IGF2BP3, IGF2R, IGFL2, IGFL4, IGFLR1, IGHMBP2, IK,
IKBIP, IKZF2, IL11RA, IL17F, IL17RA, IL18, IL1RAP, IL2RB, IL4I1, IL6, ILF2, ILF3, ILK, ILKAP, IMMP1L, IMMT, IMP3, IMP4, IMPA1, IMPA2, IMPACT, IMPDH1, IMPDH2, INAFM1, INCENP,
ING1, ING2, ING4, ING5, INHA, INHBE, INKA2, INO80, INO80B, INO80B-WBP1, INO80C, INO80D, INO80E, INPP5B, INPP5F, INSIG1, INSIG2, INSL6, INSYN2B, INTS1, INTS10, INTS12, INTS13, INTS14, INTS2,
INTS4, INTS5, INTS6L, INTS7, INTS8, INTS9, INTU, INVS, IP6K1, IPCEF1, IPMK, IPO13, IPO4, IPO7, IPO8, IPPK, IQCH, IQCK, IQCN, IRAG1-AS1, IRAK1BP1, IRAK2, IREB2, IRF2, IRF2BP1,
IRF2BP2, IRF2BPL, IRF3, IRF7, IRF8, IRF9, IRGM, IRGQ, IRX3, ISCA1, ISCU, ISG20, ISG20L2, ISL1, ISLR2, ISOC2, IST1, ISY1, ISY1-RAB43, ISYNA1, ITFG2, ITGA1, ITGA3, ITGA8, ITGAV,
ITGB1, ITGB1BP1, ITGB3BP, ITGB8, ITM2C, ITPKC, ITPR1, ITPR3, ITPRID2, ITPRIPL2, ITSN1, IVD, IVNS1ABP, IWS1, IZUMO1, IZUMO4, JAGN1, JAK1, JAK2, JAM2, JARID2, JDP2, JHY, JKAMP, JMJD1C,
JMJD4, JMJD6, JOSD1, JOSD2, JPT1, JPX, JTB, JUN, KAAG1, KANK1, KANK2, KANSL1L, KANSL2, KANSL3, KARS1, KAT2B, KAT5, KAT6A, KAT7, KATNA1, KATNB1, KAZALD1, KBTBD3, KBTBD4, KBTBD6,
KBTBD7, KCNC3, KCNG3, KCNH2, KCNH4, KCNJ15, KCNJ2, KCNJ3, KCNJ8, KCNK1, KCNK2, KCNK5, KCNMB4, KCNN3, KCNQ1OT1, KCNS3, KCNT2, KCTD10, KCTD12, KCTD13, KCTD16, KCTD18, KCTD20, KCTD21, KCTD5,
KCTD7, KCTD8, KCTD9, KDM1A, KDM2B, KDM3A, KDM3B, KDM4A, KDM4B, KDM4C, KDM5A, KDM5C, KDM7A, KDM8, KDSR, KEAP1, KGD4, KHDC1, KHDC4, KHDRBS1, KIAA0319L, KIAA0408, KIAA0513, KIAA0586, KIAA0753,
KIAA0930, KIAA1143, KIAA1191, KIAA1328, KIAA2013, KICS2, KIF11, KIF15, KIF16B, KIF18A, KIF1A, KIF1B, KIF20A, KIF20B, KIF25, KIF27, KIF2A, KIF2C, KIF3A, KIF5C, KIF9, KIFAP3, KIFBP, KIT, KITLG,
KLC4, KLF12, KLF15, KLF4, KLF5, KLF6, KLF9, KLHDC1, KLHDC10, KLHDC8B, KLHDC9, KLHL12, KLHL14, KLHL15, KLHL18, KLHL2, KLHL20, KLHL21, KLHL22, KLHL24, KLHL27, KLHL28, KLHL32, KLHL40, KLHL41,
KLHL42, KLHL5, KLHL8, KLK10, KLKB1, KLKP1, KLLN, KLRC2, KMO, KMT2A, KMT2D, KMT5A, KMT5B, KMT5C, KNL1, KNOP1, KNSTRN, KNTC1, KPNA1, KPNA5, KPNA6, KPNB1, KPTN, KRAS, KRR1,
KRT18, KRT19, KRT19P2, KRT8, KRTAP10-6, KRTAP19-2, KRTAP5-10, KRTCAP2, KSR1, KTI12, KXD1, KYAT1, KYAT3, L2HGDH, L3HYPDH, L3MBTL3, LACTB2, LAMA3, LAMA4, LAMA5, LAMB2, LAMC1, LAMTOR2, LAMTOR5, LANCL1,
LANCL2, LAPTM4A, LAPTM4B, LARGE1, LARP1B, LARP4, LARP7, LARS1, LARS2, LASP1, LATS1, LAYN, LBR, LCA5, LCA5L, LCMT1, LCMT2, LCN15, LCP1, LDAF1, LDAH, LDB1, LDB3, LDHA, LDHB,
LDLRAD1, LEF1, LEMD2, LENG1, LENG8, LENG9, LEO1, LEPR, LEPROT, LETM2, LETMD1, LGALS1, LGI1, LGI3, LGR5, LHFPL1, LHX1, LHX4, LIG3, LIMD1, LIMK2, LIN28B, LIN54, LIN7B, LIN7C,
LIN9, LINC00111, LINC00114, LINC00173, LINC00242, LINC00265, LINC00324, LINC00339, LINC00466, LINC00467, LINC00471, LINC00473, LINC00482, LINC00486, LINC00518, LINC00520, LINC00574, LINC01011, LINC01465, LINC01547, LINC01549, LINC01600, LINC01630, LINC01816, LINC02817,
LINC02875, LINC02880, LINC02913, LINC03042, LINS1, LIPT1, LIPT2, LLGL1, LLGL2, LMAN2, LMBR1L, LMBRD1, LMBRD2, LMCD1, LMNB1, LMNB2, LMNTD1, LMO1, LMO2, LMOD1, LNP1, LNPEP, LNX2, LOC100128239, LOC100128398,
LOC100128531, LOC100129046, LOC100129361, LOC100129518, LOC100129917, LOC100130238, LOC100130264, LOC100130451, LOC100130691, LOC100130880, LOC100130950, LOC100130987, LOC100131496, LOC100131564, LOC100132356, LOC100133315, LOC100134868, LOC100268168, LOC100270746, LOC100271832, LOC100287010, LOC100287036, LOC100287944, LOC100288069, LOC100288181,
LOC100288846, LOC100289230, LOC100289361, LOC100289511, LOC100289561, LOC100294362, LOC100379224, LOC100499484, LOC100505549, LOC100505666, LOC100505715, LOC100505782, LOC100505795, LOC100506207, LOC100506368, LOC100506469, LOC100506688, LOC100506713, LOC100506746, LOC100506804, LOC100506844, LOC100507140, LOC100507217, LOC100507250, LOC100507346,
LOC100507373, LOC100507462, LOC100507501, LOC100507557, LOC100507564, LOC100507634, LOC100630918, LOC100630923, LOC100652770, LOC143666, LOC150776, LOC152225, LOC153910, LOC256880, LOC283693, LOC283731, LOC284023, LOC284080, LOC284344, LOC284395, LOC284648, LOC285629, LOC285847, LOC286059, LOC339166,
LOC339874, LOC344967, LOC374443, LOC388942, LOC389247, LOC399815, LOC401177, LOC401320, LOC401463, LOC440028, LOC440600, LOC440700, LOC554206, LOC643623, LOC643770, LOC644145, LOC644656, LOC644961, LOC645434, LOC646626, LOC647323, LOC648987, LOC652276, LOC728730, LOC728743,
LOC728752, LOC729506, LOC729970, LOC730101, LOC730668, LOC81691, LOC90246, LOC93622, LOH12CR2, LONP1, LONRF2, LOX, LOXL1, LPCAT1, LPCAT3, LPCAT4, LPP, LPP-AS2, LPXN, LRATD2, LRBA, LRCH1, LRCH4, LRIF1, LRIG1,
LRIG2, LRIG3, LRP1, LRP10, LRP11, LRP1B, LRP2, LRP4, LRP6, LRPPRC, LRR1, LRRC1, LRRC10B, LRRC24, LRRC28, LRRC34, LRRC40, LRRC41, LRRC47, LRRC49, LRRC56, LRRC57, LRRC58, LRRC61, LRRC8A,
LRRC8B, LRRC8E, LRRTM2, LRSAM1, LRTOMT, LSG1, LSM10, LSM12, LSM14A, LSM14B, LSM3, LSM4, LSM6, LSMEM1, LSR, LTA4H, LTAP1, LTBP1, LTBP4, LTN1, LTO1, LTV1, LUC7L, LUC7L2, LUC7L3,
LURAP1, LURAP1L, LUZP1, LUZP6, LXN, LY6K, LY6S-AS1, LYPD1, LYPD3, LYPD6, LYPLA2, LYPLAL1, LYRM1, LYRM2, LYSET, LYSMD1, LYSMD3, LYST, LZTFL1, LZTR1, LZTS2, M6PR, MAB21L1, MAB21L3, MACROD1,
MACROD2-AS1, MACROH2A2, MAD2L1, MAD2L1BP, MAD2L2, MADD, MAF, MAFA, MAFF, MAFG, MAFG-AS1, MAGEF1, MAGI1, MAGI2, MAGI2-AS3, MAGI3, MAGOH, MAGOHB, MAIP1, MAK, MAK16, MALAT1, MAML2, MAML3, MAMSTR,
MAN2A1, MAN2C1, MANBA, MAP1B, MAP1LC3B, MAP1LC3C, MAP2K3, MAP3K10, MAP3K11, MAP3K12, MAP3K3, MAP3K4, MAP3K5, MAP3K6, MAP3K7, MAP4, MAP4K1, MAP4K2, MAP4K3, MAP7, MAP9, MAPDA, MAPK1, MAPK10, MAPK13,
MAPK14, MAPK1IP1L, MAPK3, MAPK6, MAPK7, MAPK8IP3, MAPK9, MAPKBP1, MAPRE2, MAPT, MARCHF3, MARCHF4, MARCHF5, MARCHF6, MARCHF7, MARCKS, MARF1, MARK3, MARS1, MARVELD1, MASP1, MAST2, MAST4, MASTL, MAT1A,
MAT2A, MAT2B, MATCAP1, MATCAP2, MATR3, MAU2, MAX, MAZ, MB, MB21D2, MBD2, MBD3, MBD4, MBD5, MBD6, MBLAC1, MBLAC2, MBNL2, MBOAT7, MBTD1, MC1R, MCAT, MCC, MCEE, MCFD2,
MCIDAS, MCM10, MCM2, MCM3, MCM3AP, MCM4, MCOLN1, MCRS1, MCTP1, MCTS1, MCTS2, MCUB, MDC1, MDH1, MDH1B, MDM2, MDM4, MDN1, MDP1, ME1, ME2, MEAF6, MECP2, MECR, MED11,
MED15, MED16, MED17, MED18, MED20, MED23, MED24, MED25, MED27, MED28, MED29, MED31, MED7, MED8, MEF2A, MEF2B, MEF2D, MEGF8, MEIG1, MEIOB, MEIS1, MEMO1, MEN1, MEPCE, MEPE,
METAP1, METAP1D, METAP2, METTL1, METTL13, METTL14, METTL15, METTL16, METTL17, METTL18, METTL21A, METTL22, METTL23, METTL25, METTL25B, METTL26, METTL3, METTL4, METTL5, METTL6, METTL8, METTL9, MEX3A, MEX3B, MEX3C,
MFAP1, MFAP3, MFAP3L, MFN1, MFN2, MFSD11, MFSD8, MGARP, MGAT2, MGAT5B, MGME1, MGRN1, MGST2, MGST3, MIA2, MIAT, MIB1, MIB2, MICAL1, MICAL2, MICALL1, MICOS13, MICU1, MICU2, MIDEAS,
MIEF1, MIEF2, MIER1, MIER3, MIF, MIGA2, MIIP, MINAR1, MINDY1, MINDY2, MINDY3, MINK1, MINPP1, MIPEP, MIPOL1, MIR101-1, MIR1181, MIR1229, MIR1249, MIR125B2, MIR1260B, MIR1282, MIR1293, MIR143, MIR145,
MIR148A, MIR148B, MIR153-1, MIR1538, MIR1539, MIR17, MIR17HG, MIR181A2HG, MIR181B2, MIR18A, MIR191, MIR193A, MIR194-1, MIR19A, MIR19B1, MIR200C, MIR20A, MIR2110, MIR215, MIR22HG, MIR30A, MIR3134, MIR3148, MIR3153, MIR3157,
MIR3158-1, MIR3158-2, MIR3165, MIR3175, MIR3184, MIR3189, MIR3190, MIR3191, MIR3193, MIR3198-2, MIR3199-1, MIR3199-2, MIR320A, MIR320C2, MIR330, MIR3650, MIR3651, MIR3654, MIR3655, MIR3656, MIR3660, MIR3665, MIR3666, MIR3671, MIR3678,
MIR3912, MIR3935, MIR3939, MIR423, MIR425, MIR4258, MIR4273, MIR4276, MIR4279, MIR4289, MIR4301, MIR4311, MIR4423, MIR4426, MIR4434, MIR4453, MIR4453HG, MIR4466, MIR4468, MIR4470, MIR4476, MIR4488, MIR4500HG, MIR4505, MIR4515,
MIR4519, MIR4521, MIR4522, MIR4523, MIR4645, MIR4651, MIR4655, MIR4665, MIR4666A, MIR4678, MIR4683, MIR4687, MIR4707, MIR4710, MIR4713, MIR4714, MIR4716, MIR4727, MIR4729, MIR4734, MIR4738, MIR4741, MIR4754, MIR4756, MIR4774,
MIR4781, MIR4784, MIR4785, MIR4792, MIR4795, MIR4799, MIR484, MIR492, MIR548W, MIR554, MIR611, MIR612, MIR615, MIR632, MIR636, MIR638, MIR658, MIR659, MIR7-3, MIR7-3HG, MIR759, MIR760, MIR762, MIR766, MIR874,
MIR9-1, MIR9-2, MIR92A1, MIR92B, MIR933, MIR935, MIR942, MIR99B, MIRLET7I, MIS12, MIS18A, MIS18BP1, MITD1, MITF, MIX23, MKKS, MKLN1, MKNK2, MKRN1, MKRN2, MKS1, MKX, MLEC, MLF2, MLH1,
MLLT11, MLLT6, MLST8, MMAB, MMACHC, MMADHC, MME, MMP10, MMP11, MMP13, MMP15, MMS19, MMUT, MNAT1, MND1, MNMIP1, MNT, MOAP1, MOB3A, MOB4, MOGS, MON1A, MON2, MORC3, MORF4L1,
MORF4L2, MORN1, MORN2, MORN5, MOSMO, MOSPD1, MOV10, MOXD1, MOXD2P, MPC1, MPC2, MPDU1, MPG, MPHOSPH10, MPHOSPH6, MPHOSPH8, MPI, MPLKIP, MPND, MPP2, MPPED2, MPRIP, MPV17, MPV17L2, MRAS,
MRC2, MREG, MRFAP1, MRGBP, MRM1, MRM3, MRNIP, MROH6, MROH8, MRPL1, MRPL11, MRPL12, MRPL13, MRPL16, MRPL17, MRPL18, MRPL19, MRPL2, MRPL21, MRPL22, MRPL24, MRPL27, MRPL3, MRPL30, MRPL33,
MRPL34, MRPL35, MRPL36, MRPL37, MRPL38, MRPL39, MRPL4, MRPL40, MRPL42, MRPL44, MRPL45P2, MRPL46, MRPL47, MRPL48, MRPL49, MRPL51, MRPL54, MRPL57, MRPL58, MRPL9, MRPS10, MRPS11, MRPS12, MRPS14, MRPS15,
MRPS16, MRPS17, MRPS18C, MRPS2, MRPS22, MRPS23, MRPS24, MRPS26, MRPS27, MRPS28, MRPS30, MRPS31, MRPS33, MRPS34, MRPS35, MRPS7, MRPS9, MRS2, MRTO4, MS4A8, MSANTD4, MSH2, MSI1, MSL1, MSL2,
MSL3B, MSMO1, MSRB1, MSRB2, MST1P2, MSTO2P, MSX2, MT1X, MT2A, MTARC1, MTARC2, MTBP, MTCH2, MTCL1, MTERF1, MTERF3, MTERF4, MTF1, MTF2, MTFP1, MTFR1, MTFR2, MTHFD1, MTHFD2, MTHFD2L,
MTHFR, MTHFS, MTHFSD, MTIF2, MTIF3, MTMR11, MTMR4, MTMR6, MTMR7, MTMR8, MTMR9, MTNAP1, MTO1, MTPN, MTR, MTRES1, MTRF1L, MTRFR, MTTP, MTUS1, MTX2, MTX3, MUC1, MUS81, MUTYH,
MVB12A, MVK, MVP, MXD1, MXI1, MXRA7, MXRA8, MYBBP1A, MYBPHL, MYCBP2, MYCN, MYCNOS, MYH10, MYH7B, MYH9, MYL12A, MYL6, MYL6B, MYLK-AS1, MYLK3, MYLK4, MYNN, MYO10, MYO19, MYO1H,
MYO3A, MYO6, MYO9B, MYOF, MYOM2, MYPN, MYPOP, MYSM1, MZT1, MZT2A, N4BP2, N4BP2L2, NAA15, NAA16, NAA20, NAA25, NAA38, NAA40, NAA50, NAA80, NAALAD2, NAB2, NABP1, NABP2, NACA,
NACC1, NADK2, NAE1, NAF1, NAGA, NAGK, NAGLU, NAGPA, NALCN, NANP, NAPA, NAPEPLD, NAPRT, NAPSB, NARF, NARS2, NASP, NAT10, NAXE, NBAS, NBEAL1, NBN, NBPF1, NBPF3, NBR1,
NBR2, NCAM1, NCAPD2, NCAPD3, NCAPG, NCBP1, NCBP3, NCDN, NCEH1, NCK1, NCKAP1, NCKAP5, NCLN, NCOA3, NCOA5, NCOA7, NCOR1, NCOR2, NCR3LG1, NCSTN, NDC1, NDC80, NDE1, NDEL1, NDFIP2,
NDRG1, NDST4, NDUFA1, NDUFA11, NDUFA12, NDUFA13, NDUFA2, NDUFA3, NDUFA5, NDUFA6, NDUFA7, NDUFA8, NDUFA9, NDUFAB1, NDUFAF1, NDUFAF3, NDUFAF4, NDUFAF5, NDUFAF6, NDUFAF7, NDUFB1, NDUFB10, NDUFB11, NDUFB2, NDUFB3,
NDUFB5, NDUFB7, NDUFB9, NDUFC1, NDUFC2, NDUFC2-KCTD14, NDUFS1, NDUFS3, NDUFS4, NDUFS5, NDUFS6, NDUFS7, NDUFV1, NEAT1, NEBL, NECAB3, NECAP1, NECAP2, NECTIN2, NEDD1, NEDD8, NEDD8-MDP1, NEFL, NEGR1, NEIL2,
NEK1, NEK11, NEK2, NEK4, NEK7, NEK8, NEK9, NELFA, NEMF, NEMP1, NEMP2, NES, NET1, NEU1, NEURL1, NEURL3, NEURL4, NEUROD4, NEUROG1, NF2, NFAT5, NFATC2, NFATC4, NFE2L1, NFE2L2,
NFIA, NFIL3, NFKB1, NFKB2, NFKBIA, NFKBIB, NFKBID, NFKBIL1, NFKBIZ, NFU1, NFX1, NFYA, NFYC, NGDN, NGLY1, NGRN, NHEJ1, NHERF2, NHLRC3, NHP2, NHSL1, NHSL1-AS1, NHSL2, NIBAN2, NIBAN3,
NICN1, NID1, NIF3L1, NIN, NINJ2, NIP7, NIPAL1, NIPAL3, NKAIN2, NKAP, NKAPD1, NKAPP1, NKIRAS1, NKIRAS2, NKTR, NKX3-2, NLE1, NLGN3, NLN, NLRX1, NMD3, NME1, NME1-NME2, NME3, NME6,
NME7, NMRAL1, NMRAL2P, NMT1, NMT2, NOA1, NOB1, NOBOX, NOC3L, NOCT, NOL11, NOL12, NOL3, NOL4, NOL4L, NOL6, NOL7, NOL8, NOL9, NOLC1, NOP10, NOP14, NOP16, NOP2, NOP53,
NOP58, NOS3, NOSIP, NPAS2, NPAS3, NPAS4, NPAT, NPBWR1, NPC1, NPFFR2, NPM1, NPM3, NPPC, NPR3, NPRL2, NQO1, NR1D1, NR1D2, NR1H2, NR1H3, NR2C1, NR2C2AP, NR2F1, NR2F6, NR4A1,
NR4A2, NR4A3, NR6A1, NRAP, NRARP, NRAS, NRBF2, NRBP1, NRDC, NRDE2, NRG2, NRG4, NRN1, NRP2, NRSN2, NSA2, NSFL1C, NSG1, NSL1, NSMCE4A, NSRP1, NSUN3, NSUN4, NSUN6, NT5C1A,
NT5C3A, NT5DC1, NT5DC2, NT5E, NT5M, NTMT2, NUB1, NUBPL, NUCB1, NUCB2, NUCKS1, NUCLEOLIN, NUDC, NUDCD1, NUDCD3, NUDT13, NUDT15, NUDT16, NUDT18, NUDT19, NUDT21, NUDT22, NUDT3, NUDT5, NUDT6,
NUDT8, NUDT9, NUF2, NUFIP2, NUMA1, NUMB, NUP107, NUP133, NUP153, NUP155, NUP205, NUP214, NUP35, NUP37, NUP42, NUP43, NUP54, NUP58, NUP62, NUP62CL, NUP85, NUP88, NUP98, NUS1, NUSAP1,
NVL, NXT1, NXT2, OARD1, OAT, OAZ3, OBSL1, OCEL1, OCIAD1, ODAD1, ODAD3, ODAD4, ODC1, ODR4, OFD1, OGA, OGDH, OGFOD1, OGFOD2, OGFOD3, OGFRL1, OGT, OIP5, OIP5-AS1, OLFML2B,
OLFML3, OLMALINC, OMA1, ONECUT2, OOEP, OPA1, OPA3, OPHN1, OPN3, OPN5, OPTN, OR10A5, OR4K17, OR4K5, OR6B1, ORAI1, ORAI3, ORC1, ORC2, ORC3, ORC4, ORC6, ORMDL1, ORMDL2, ORMDL3,
OS9, OSBP, OSBPL10, OSBPL1A, OSBPL6, OSBPL8, OSBPL9, OSCAR, OSGEP, OSGEPL1, OSR2, OTUB1, OTUD1, OTUD3, OTUD4, OTUD6B, OTUD7B, OTULINL, OTX1, OVCA2, OXA1L, OXLD1, OXR1, OXSM, OXSR1,
P2RX6, P2RX7, P2RY1, P3H1, P3H3, P3H4, P4HA1, P4HB, P4HTM, PA2G4, PABIR1, PABPC4, PABPN1, PACRG, PACS1, PACS2, PAF1, PAFAH1B1, PAFAH1B2, PAFAH1B3, PAFAH2, PAG1, PAGR1, PAICS, PAIP2,
PAIP2B, PAK1IP1, PALM, PALM2AKAP2, PAM, PAMR1, PAN2, PAN3, PAN3-AS1, PANK1, PANK3, PANK4, PAPOLA, PAPSS2, PARD3, PARD6A, PARK7, PARL, PARM1, PARN, PARP1, PARP16, PARP2, PARP3, PARP4,
PARPBP, PARS2, PASK, PATL1, PATZ1, PAX2, PAX3, PAXBP1, PAXIP1, PBLD, PBX2, PBX3, PCBD2, PCBP1, PCBP1-AS1, PCBP2, PCCA, PCCB, PCDH1, PCDH10, PCDH15, PCDH17, PCDH20, PCDH9, PCDHGC3,
PCF11, PCGF1, PCIF1, PCK1, PCK2, PCLAF, PCLO, PCM1, PCMT1, PCNA-AS1, PCNP, PCNT, PCNX3, PCNX4, PCOLCE2, PCOTH, PCSK1, PCSK1N, PCSK5, PCTP, PCYOX1L, PCYT1A, PCYT1B, PDAP1, PDCD10,
PDCD2, PDCD2L, PDCD6, PDCD6IP, PDCL3, PDE10A, PDE12, PDE3A, PDE4A, PDE4B, PDE4DIP, PDE6D, PDE7A, PDE7B, PDE8A, PDE8B, PDF, PDGFD, PDGFRA, PDIA6, PDIK1L, PDK1, PDK2, PDLIM1, PDPN,
PDRG1, PDSS2, PDXDC1, PDZD7, PEAK1, PEAR1, PEF1, PELO, PELP1, PEMT, PER1, PERP, PES1, PEX1, PEX11A, PEX11B, PEX12, PEX13, PEX16, PEX2, PEX3, PEX39, PEX5, PEX6, PEX7,
PFAS, PFDN4, PFDN5, PFKFB2, PFKFB4, PFKM, PFN4, PGAM1, PGAP1, PGAP2, PGAP4, PGBD4, PGCKA1, PGD, PGF, PGGT1B, PGLS, PGM1, PGM2, PGM2L1, PGM3, PGPEP1, PGRMC2, PGS1, PHACTR4,
PHAX, PHB1, PHB2, PHF1, PHF10, PHF12, PHF14, PHF20, PHF23, PHF5A, PHF8, PHGDH, PHIP, PHKA2, PHKG2, PHLPP1, PHOSPHO2, PHOSPHO2-KLHL23, PHRF1, PHTF1, PHTF2, PHYH, PHYHD1, PHYKPL, PI4K2B,
PI4KA, PI4KB, PIAS1, PIAS3, PIAS4, PIBF1, PIDD1, PIERCE1, PIF1, PIGA, PIGB, PIGF, PIGH, PIGK, PIGL, PIGM, PIGN, PIGS, PIGV, PIGW, PIGY, PIH1D1, PIH1D2, PIK3AP1, PIK3C2B,
PIK3CA, PIK3IP1, PIK3R2, PIK3R3, PIKFYVE, PILRB, PIM2, PIM3, PIMREG, PIP4K2B, PIP4K2C, PIP4P1, PIP5K1A, PIP5K1C, PIP5KL1, PIR, PITHD1, PITPNB, PITRM1, PITX1, PJA2, PJVK, PKD2L2, PKDCC, PKIA,
PKIB, PKM, PKMYT1, PKN2, PKNOX1, PKP2, PKP3, PLA2G12A, PLA2G4C, PLA2G6, PLA2G7, PLAA, PLAAT5, PLAGL1, PLAGL2, PLAT, PLAU, PLAUR, PLCB4, PLCE1, PLCH1, PLCXD2, PLD1, PLD3, PLD6,
PLEC, PLEKHA3, PLEKHA5, PLEKHA8, PLEKHA8P1, PLEKHB2, PLEKHF1, PLEKHG2, PLEKHG3, PLEKHH1, PLEKHH2, PLEKHH3, PLEKHJ1, PLEKHM3, PLGRKT, PLK1, PLK2, PLK3, PLK4, PLOD1, PLOD2, PLPP1, PLPP3, PLPP5, PLPP6,
PLPP7, PLRG1, PLS1, PLS3, PLSCR3, PLXDC2, PLXNA2, PLXNB2, PLXNB3, PM20D2, PMAIP1, PMF1, PMF1-BGLAP, PMS1, PMS2, PMS2P1, PMS2P4, PMVK, PNISR, PNKD, PNKP, PNMA1, PNMA2, PNMA8A, PNN,
PNO1, PNP, PNPLA6, PNPO, PNPT1, PNRC1, PNRC2, POC1A, POC1B, POC1B-GALNT4, POC5, POFUT1, POFUT3, POFUT4, POGK, POGLUT2, POGLUT3, POLA1, POLB, POLD4, POLDIP2, POLDIP3, POLE2, POLE3, POLE4,
POLG, POLG2, POLH, POLK, POLQ, POLR1A, POLR1B, POLR1C, POLR1D, POLR1E, POLR1F, POLR1G, POLR1H, POLR2A, POLR2B, POLR2H, POLR2I, POLR2J3, POLR2L, POLR2M, POLR3A, POLR3B, POLR3C, POLR3D, POLR3E,
POLR3F, POLR3G, POLR3GL, POLR3K, POMK, POMT1, POMT2, POP1, POP4, POPDC3, POR, POT1, POU2F1, POU3F2, POU3F3, POU4F1, POU6F1, PPA2, PPAN, PPAN-P2RY11, PPARGC1A, PPAT, PPBPP2, PPCDC, PPCS,
PPFIA3, PPFIBP1, PPHLN1, PPIA, PPIB, PPID, PPIE, PPIG, PPIH, PPIL1, PPIL2, PPIL3, PPIL4, PPIL6, PPM1B, PPM1D, PPM1G, PPM1H, PPM1K, PPM1L, PPME1, PPOX, PPP1CB, PPP1R12B, PPP1R12C,
PPP1R13L, PPP1R14A, PPP1R15A, PPP1R15B, PPP1R2, PPP1R35, PPP1R37, PPP1R3B, PPP1R3D, PPP1R3E, PPP1R7, PPP1R8, PPP1R9B, PPP2CB, PPP2R1A, PPP2R1B, PPP2R3A, PPP2R3B, PPP2R3C, PPP2R5A, PPP2R5B, PPP2R5D, PPP3CA, PPP3CA-DT, PPP3CB,
PPP3R1, PPP4C, PPP4R3B, PPP5C, PPP6C, PPP6R1, PPP6R2, PPP6R3, PPRC1, PPT1, PPWD1, PPY, PQBP1, PRADC1, PRAF2, PRC1, PRCC, PRCP, PRDM1, PRDM10, PRDM10-DT, PRDM4, PRDM5, PRDX1, PRDX2,
PRDX5, PREB, PRECSIT, PRELID2, PREP, PREPL, PREX1, PREX2, PRH1-PRR4, PRICKLE1, PRIM1, PRIM2, PRKAA2, PRKAB1, PRKAB2, PRKAG1, PRKAG2, PRKAR1A, PRKCI, PRKCSH, PRKD3, PRKDC, PRKG1, PRKN, PRKRA,
PRLR, PRM3, PRMT1, PRMT2IP, PRMT3, PRMT5, PRMT7, PRMT9, PRNP, PROCA1, PROCR, PRORP, PRORSD1P, PROS1, PROSER1, PROSER3, PRP4K, PRPF18, PRPF31, PRPF38A, PRPF38B, PRPF4, PRPF40A, PRPF8, PRPH,
PRPSAP1, PRPSAP2, PRR11, PRR12, PRR13, PRR14, PRR19, PRRC1, PRRC2C, PRRG2, PRRG4, PRRT2, PRRT3, PRSS12, PRSS35, PRSS38, PRSS41, PRTG, PRUNE1, PRUNE2, PRXL2A, PSAPL1, PSAT1, PSD, PSEN2,
PSIP1, PSMA3-AS1, PSMA5, PSMB1, PSMB2, PSMB3, PSMB4, PSMB5, PSMB6, PSMB7, PSMC3, PSMC4, PSMC5, PSMC6, PSMD1, PSMD10, PSMD11, PSMD13, PSMD14, PSMD3, PSMD4, PSMD6, PSMD7, PSMD8, PSMD9,
PSME3, PSMG1, PSPC1, PSPH, PTAR1, PTBP1, PTBP2, PTCD2, PTCD3, PTDSS1, PTDSS2, PTEN, PTER, PTGER2, PTGES3, PTGR2, PTGR3, PTH, PTMA, PTMS, PTOV1, PTP4A1, PTP4A2, PTPA, PTPN1,
PTPN11, PTPN13, PTPN23, PTPN4, PTPRCAP, PTPRF, PTPRG, PTPRK, PTPRN, PTPRU, PTRH2, PTRHD1, PUM1, PUM3, PURG, PUS10, PUS7, PUSL1, PVR, PWP1, PWP2, PWWP2A, PXT1, PYCR1, PYGL,
PYGO2, PYM1, PYROXD1, PYROXD2, QKI, QNG1, QPCT, QPCTL, QRFPR, QRICH1, QRSL1, QSER1, QTRT2, R3HCC1, R3HCC1L, R3HDM1, RAB10, RAB11B, RAB11FIP5, RAB13, RAB14, RAB17, RAB18, RAB23, RAB27A,
RAB27B, RAB2B, RAB30, RAB32, RAB34, RAB37, RAB39B, RAB3C, RAB3GAP2, RAB3IP, RAB42, RAB43, RAB4B, RAB4B-EGLN2, RAB5A, RAB5B, RAB5IF, RAB6A, RAB8A, RAB9A, RABAC1, RABEP1, RABEP2, RABEPK, RABGAP1,
RABGGTA, RABGGTB, RABIF, RABL3, RACGAP1, RAD1, RAD18, RAD23A, RAD23B, RAD50, RAD51, RAD51AP1, RAD51B, RAD51C, RAD52, RAD54B, RAD54L, RAD9B, RADX, RAET1G, RAF1, RAI14, RALA, RALB, RALBP1,
RALGAPA1, RALGPS2, RAMAC, RAMP1, RANBP1, RANBP10, RANBP17, RANBP2, RANBP6, RANGAP1, RAP1GDS1, RAP2A, RAP2B, RAPGEF6, RAPH1, RARA, RARB, RARG, RARS1, RARS2, RASA2, RASA3, RASAL2, RASGEF1B, RASGEF1C
